Relations of Homo sapiens DUSP18 in curated interaction databases, through Pathway Commons

DUSP18 interacts with ATXN1 (BioGRID) [PMID 29852174]; DCP1A (IntAct/BioGRID) [PMID 27880917]; EGFR (BioGRID) [PMID 28065597]; EPHA2 (IntAct/BioGRID) [PMID 28065597]; EPHA3 (IntAct/BioGRID) [PMID 28065597]; EPHA7 (IntAct/BioGRID) [PMID 28065597]; EPHB6 (IntAct/BioGRID) [PMID 28065597]; ERBB2 (IntAct/BioGRID) [PMID 28065597]; ERBB3 (IntAct/BioGRID) [PMID 28065597]; ERBB4 (IntAct/BioGRID) [PMID 28065597]; GORASP2 (IntAct/BioGRID) [PMID 27880917]; HELZ (IntAct/BioGRID) [PMID 27880917]; IGF1R (IntAct/BioGRID) [PMID 28065597]; INSR (IntAct/BioGRID) [PMID 28065597]; JPH3 (IntAct) [PMID 32814053]; MAPK8IP2 (IntAct/BioGRID) [PMID 25814554]; PTK7 (IntAct/BioGRID) [PMID 28065597]; PTPN6 (IntAct/BioGRID) [PMID 27880917]; ROR1 (IntAct/BioGRID) [PMID 28065597]; ROR2 (IntAct/BioGRID) [PMID 28065597]; SNX4 (IntAct/BioGRID) [PMID 27880917]; TEK (IntAct/BioGRID) [PMID 28065597].